RL95-2
Homo sapiens, Harmonizome dataset COSMIC Cell Line Gene CNV Profiles

Set type: cell line
Association: gene-cell line associations by copy number variation of gene across cell lines
Measurement: copy number variation by microarray

Low copy number (2):
- CFHR3 (complement factor H related 3)
- CFHR1 (complement factor H related 1)
